Organism: Candida albicans SC5314
Source: Candida Genome Database phenotype annotations

Genes whose perturbation gives this phenotype (16):
- CCC2 (Cu(2+)-transporting P-type ATPase): null, homozygous diploid, classical genetics, lower level of sphingolipids with altered proportions of lipid species PMID:40589096; null, homozygous diploid, classical genetics, lower level of phosphoglycerides with altered proportions of lipid species PMID:40589096
- FMP28: null, homozygous diploid, classical genetics, reduced ATP production PMID:40586563
- FTR1 (high-affinity iron permease): null, homozygous diploid, classical genetics, lower level of sphingolipids with altered proportions of lipid species PMID:40589096
- HMA1: null, homozygous diploid, classical genetics, lack of conversion of t6A37 on tRNA to the cyclic form, ct6A37 PMID:38587411
- MCU1 (Mcu1p): null, homozygous diploid, classical genetics, decreased oxygen consumption rate PMID:42543034
- NUM11: null, homozygous diploid, classical genetics, reduced ATP production PMID:40531863
- QCR10: null, homozygous diploid, classical genetics, reduced ATP production PMID:40586563
- QCR8 (ubiquinol--cytochrome-c reductase subunit 8): null, homozygous diploid, classical genetics, reduced levels of both ATP and cAMP PMID:41358723
- RIB1 (GTP cyclohydrolase II): null, homozygous diploid, classical genetics, cannot synthesize riboflavin PMID:39404356
- RIB2: null, homozygous diploid, classical genetics, cannot synthesize riboflavin PMID:39404356
- RIB3 (3,4-dihydroxy-2-butanone-4-phosphate synthase): null, homozygous diploid, classical genetics, cannot synthesize riboflavin PMID:39404356
- RIB4 (lumazine synthase): null, homozygous diploid, classical genetics, cannot synthesize riboflavin PMID:39404356
- RIB5 (riboflavin synthase): null, homozygous diploid, classical genetics, cannot synthesize riboflavin PMID:39404356
- RIB7: null, homozygous diploid, classical genetics, cannot synthesize riboflavin PMID:39404356
- SDH8: null, homozygous diploid, classical genetics, impaired mitochondrial function PMID:39403939
- SFU1 (Sfu1p): null, homozygous diploid, classical genetics, reduced metabolic activity and increased ROS levels PMID:41878260

Phenotype: metabolism and growth: abnormal
Processes relating to metabolism and growth.
